# hsa-miR-4315

Organism: Homo sapiens
Source: Enrichr library TargetScan microRNA 2017
Set type: predicted targets of a microRNA
Resource: http://www.targetscan.org/

Genes (640):
PTK6, ACOX1, NBPF15, LIMK2, MRPL42, PTPRS, MELTF, VPS35L, CFC1B, SEH1L, LCN6, MSR1, GYG2, ZNF430, HOXA11, ALX4, FAM86C1P, C1QTNF7, SMARCD1, PODXL, RWDD2A, CACNG2, SLFN13, SYT15, SPANXN1,
RPRD1B, DBP, FRAT1, TRIM44, PRKCB, CHRAC1, FZD3, IFNGR1, SEC14L5, XPO1, CADPS2, MYOD1, ICE2, CCDC93, CCM2L, ACVR2B, DMXL1, SSPN, SAR1B, TMEM63C, FCGR3B, AKR7L, ZSWIM7, NAV1, TP63,
ATXN7L1, BAGE5, NRN1, ECHS1, PHYHIPL, SAMD12, BCL2L11, CTIF, EBF3, MGAT2, SMPDL3A, SSX2IP, TRIM2, ZNF709, OAS2, KCNK1, NAA50, FBXO9, NSD1, PXDN, TMEM184B, FZD7, CAVIN2, ASH1L, CLOCK,
KIF1B, CDKAL1, RPS6KL1, LRFN1, EXTL1, PDK1, TBX2, BRIP1, RERE, TRIM23, CUL4B, SPIN4, GLTP, ISLR2, APOL6, TSEN2, NDUFV1, PLIN4, TMEM178A, SLA, DOT1L, TMEM252, LSM11, SSH1, FBXO48,
PPP1R26, PPHLN1, CMTM4, SLITRK1, PDCD10, EPG5, RAX, ANKS6, BAGE4, JSRP1, RASSF4, SLC22A3, SORL1, MTRNR2L8, EEF2KMT, FNBP1, TNFSF8, HRH4, RAB3A, MTR, SETD1B, WDR46, OSBPL6, TEP1, GPSM1,
BAGE2, FRS2, SIGLEC10, CSNK2A2, CYLD, PHF13, CBLIF, CGNL1, B3GAT1, ZNF3, CFC1, PGAM5, TP53BP2, SETD7, KCNG3, SMG5, WDR31, C1D, GDF11, CASR, KIAA1143, UBE2V2, SSBP2, CD300LG, SMAD2,
S1PR1, ATN1, USP1, REXO1L1P, FAM241B, FOXM1, GLG1, ADARB2, FLT1, AGPAT3, SLC35F2, AMOTL1, RNF170, ALG1, CDIN1, NUPR1, CHST6, ARFGAP2, MRO, TTC31, CABP1, RSL24D1, SEL1L, JARID2, KLK10,
GORASP2, WAC, LPAR5, DEXI, LRRN3, BHLHE40, ANKRD23, FAM53B, RCAN1, ARPIN-AP3S2, SLC5A12, CEMIP2, DSEL, HEG1, PIGK, POLR1E, ORAI2, RBFOX2, ZNF282, NSMCE4A, TCP10L2, CCDC186, HKDC1, TMEM97, AGPAT4,
GMFB, DENND1B, S1PR3, SIK3, ABCD3, GPR26, ERBB2, VCP, AP3D1, ZMAT3, AFAP1, GNG4, TMEM240, TMOD2, UCN2, ADAM22, BCL2L15, LRRTM1, ANXA3, NFIB, SAP30L, TBC1D5, ACADL, TPRG1, GALC,
ATCAY, PPP1R12B, TMEM47, OCIAD1, ZNF195, KIF26B, FKBP6, TECPR2, SLC38A1, TNNI1, MME, CHML, NICN1, DLGAP2, CHN2, MAF, CCDC6, SEC24A, ZHX3, PRPF40A, RBM15B, CRCT1, RUMY1, E2F7, CCDC170,
CNPY1, SNX16, ULK1, PIP4K2B, CAB39L, SPATA13, ELAVL3, MEOX2, SRSF1, OSMR, WDR25, NCKIPSD, OGDHL, PSMG3, DCAF7, HDAC4, NR5A2, ARL4C, ZNF319, HSPA12A, TET3, HS6ST1, SLC7A14, MYO5A, CCNB2,
PHTF1, PTBP2, ZNF620, TIMP3, LZIC, N4BP1, LRP1, ONECUT2, SCD, GPATCH8, NRXN3, ZCCHC14, PBX1, DIXDC1, ITSN1, AFF4, TRMT5, CREG2, EDAR, NHLRC3, PDE9A, PCSK7, C3orf70, GM2A, CKM,
RHBDD2, TRAPPC10, SEC14L2, MSTN, TMT1A, WDR48, DGKB, ZNF440, DFFB, FBXW8, MAMLD1, KANK2, GEN1, FLI1, HABP4, FIGNL2, EIF5AL1, SOX4, ASPHD2, DPH6, GRIP2, PARD3, SLC1A2, FOXP4, CYP27C1,
FCGRT, C5orf63, SHISA6, LGSN, DOCK8-AS1, LHFPL5, EXTL3, NFE2L3, B3GNT2, GPX8, CDRT4, TKFC, HIPK2, AKAP13, MC5R, HORMAD2, PCSK4, CA5B, NKX2-3, SPATA6L, STXBP5L, TTC28, NFE2L1, NELFB, ANKRD12,
ARAP1, SLC35E1, MAVS, ULK2, TTC13, IL22RA1, CCDC59, ZNF280B, XYLT1, KIF13B, BNC2, C10orf105, GNB5, RUNX1T1, LINC02872, CD247, GLT1D1, TAPBPL, PEX16, PKD1L1, CD84, PRKRIP1, MAB21L2, HPS1, ZNF831,
TSPOAP1, EIF5A, EPHA4, ZXDC, ARHGAP26, AGO4, CALN1, NAB1, NUDT16, ZNF791, TLX3, ZNF675, SLC8A2, REM1, SOX1, KIF20B, FCGR3A, BEGAIN, ADNP, LIPG, FMR1, NELL2, BRI3, RBM19, BICD2,
LYRM1, TUBB2B, NACC2, RABEP1, PRDM2, KLHDC10, SURF4, NXPE3, PCLO, SSTR2, LPCAT2, LDLR, EVPLL, C2orf68, TFAP2A, ORC4, LIMS1, SUV39H2, PIK3CG, ENDOV, ST8SIA3, GNA12, CTSB, TWIST1, DDOST,
GJC2, BANK1, TRIM14, ARL3, AP3S2, GLCE, SACM1L, THUMPD1, VPS41, XIAP, SAR1A, KCNC4, TMEM95, STARD13, GOLGA7B, BMPER, RGS6, WIPI2, NEK6, LDB3, UBE3C, GABRA4, CNR2, TNRC6C, FAM3C,
RILPL1, TOMM20, PIR, PHF12, GRIK3, SYN2, CTTNBP2NL, SIRAL1, PBX3, IL17RA, HLCS, RECQL5, TPPP, PAK6-AS1, ZMYM3, TSC1, LRCH1, CREB3L2, COTL1, ARID1A, ZBTB46, POU3F1, CYP2S1, MYLIP, HOXD10,
NCOR2, ILDR2, PRLR, BHLHE22, MAZ, SNAPC5, TECRL, CREG1, NUDCD3, CCND2, MAX, MIGA1, SPRYD3, BAGE3, TRPM6, KCNC1, QKI, SWSAP1, ZNF185, SPAG9, SF3B3, FBXO31, SRD5A3, RNGTT, FPGT-TNNI3K,
MEX3A, BTN1A1, AKAP17A, KCTD2, EVI5L, EPS8L1, MPRIP, SGK1, HSF5, TCF7L1, PCDH7, KIAA0930, KCNJ16, PHF24, TTC39C, F11R, ITPR2, C1QTNF1, MARCHF6, BTBD9, TMEM201, VSIG1, PLSCR4, REEP1, JADE1,
ING5, PAX1, DAZL, MKLN1, SMARCA2, IL12A, UBXN7, PLEKHA8, CYP26B1, RNF144B, TRPC6, ZNF554, NPAS3, PEX13, CCDC198, SPG7, NFYA, RPS6KA1, KLF1, ZYG11B, ABHD12, MFAP3L, RBPMS2, LCOR, BDH2,
GHR, FOSB, PABIR2, TSC22D2, C1orf116, ZC3H12D, YBEY, CLDN10, ATP6V0A2, MARCKS, B3GALT6, MFRP, RETSAT, POU4F1, PPARGC1B, EIF4A2, CCPG1, IL22, BUB3, IQSEC1, SEC14L1, IGF2BP2, CC2D1A, LARP1B, ZNRF4,
JMJD8, CD244, AKIRIN1, TRMT9B, DESI1, SSTR5, CCR6, RBBP4, XK, ITPK1, YWHAG, TRPV6, LFNG, RUMY2, CAPN14, GALNT7, SZT2, MRPS34, RPS6KA2, ZBTB7A, RPS6KC1, GID8, LIME1, RIPK1, IRF4,
SKI, UBOX5, GPR107, LIAT1, ZSCAN12, TMEM33, SCAI, TMEM132C, ZNF701, SGO1, TNRC6A, SFT2D3, FOXI2, RGL1, C9orf152, KAZN, DOK6, SLC15A5, DPYSL3, FBXO45, SLC30A8, HOXD8, C1QTNF4, RUMY4, MED17,
IGF2BP1, GPR39, TVP23C-CDRT4, CPT1A, INKA2, GSK3B, TMEM143, ANKRD34B, AFDN, TBX18, FREM1, CLIC4, MSRB1, CEACAM3, WDR1
